# GOMF_SHORT_CHAIN_CARBOXYLESTERASE_ACTIVITY

Organism: Homo sapiens
Source: MSigDB 2026.2.Hs, GO molecular function

short-chain carboxylesterase activity

Members (7):
AADAC, ABHD1, ABHD15, ABHD2, ABHD3, CEL, SIAE

Exact source: GO:0034338
